# pyruvate transmembrane transporter activity

Organism: Sus scrofa
Source: Gene Ontology annotations
Aspect: molecular function
Evidence codes: IBA biological aspect of ancestor; IEA electronic annotation

Enables the transfer of pyruvate, 2-oxopropanoate, from one side of a membrane to the other.

Genes annotated directly (5):
- SLC16A7 (solute carrier family 16 member 7): enables, IEA
- MPC2 (mitochondrial pyruvate carrier 2): enables, IBA; IEA
- SLC16A3 (solute carrier family 16 member 3): enables, IEA
- MPC1L (mitochondrial pyruvate carrier 1 like): enables, IBA
- MPC1 (mitochondrial pyruvate carrier 1): enables, IBA

Identifier: GO:0050833
Parent terms: is a monocarboxylic acid transmembrane transporter activity
